GO term: axoneme assembly
Species: Rattus norvegicus
Database: Gene Ontology annotations
Description: The assembly and organization of an axoneme, the bundle of microtubules and associated proteins that forms the core of cilia (also called flagella) in eukaryotic cells and is responsible for their movements.
Identifier: GO:0035082
Synonyms: ciliary axoneme assembly; cilium axoneme assembly; flagellar axoneme assembly; flagellum axoneme assembly
Parent terms: is a microtubule bundle formation; is a cellular component assembly; part of cilium assembly
Child terms with annotated genes: sperm axoneme assembly (37); radial spoke assembly (3); axonemal dynein complex assembly (38); axonemal central apparatus assembly (6)
Aspect: biological process
Evidence codes: IBA biological aspect of ancestor; IEA electronic annotation; ISO sequence orthology; ISS sequence or structural similarity

Genes annotated directly (16):
- Lrguk (leucine-rich repeats and guanylate kinase domain containing): involved in, IBA; ISO
- Rsph4a (radial spoke head component 4A): involved in, IBA; ISO
- Ccdc40 (coiled-coil domain 40 molecular ruler complex subunit): acts upstream of or within, ISO | involved in, IEA
- Cfap206 (cilia and flagella associated protein 206): involved in, ISS
- Rp1 (RP1, axonemal microtubule associated): involved in, IBA; IEA; ISO
- Foxj1 (forkhead box J1): involved in, ISS; ISO
- Spaca9 (sperm acrosome associated 9): involved in, ISO
- Spag16 (sperm associated antigen 16): involved in, ISO
- Drc4 (dynein regulatory complex subunit 4): acts upstream of or within, ISO | involved in, ISS; IBA; ISO
- Ift56 (intraflagellar transport 56): involved in, ISS; IEA; ISO
- Cplane2 (ciliogenesis and planar polarity effector complex subunit 2): acts upstream of or within, ISO | involved in, IBA
- Dcx (doublecortin): involved in, IEA
- Drc1 (dynein regulatory complex subunit 1): acts upstream of or within, ISO | involved in, IEA
- Rsph9 (radial spoke head component 9): involved in, IEA; IBA; ISO
- Jhy (junctional cadherin complex regulator): acts upstream of or within, ISO | involved in, IBA
- Cfap46 (cilia and flagella associated protein 46): involved in, IEA

Genes annotated directly: acts upstream of or within, ISO (11):
- Ak7 (adenylate kinase 7)
- Axdnd1 (axonemal dynein light chain domain containing 1)
- Cc2d2a (coiled-coil and C2 domain containing 2A)
- Ccdc57 (coiled-coil domain containing 57)
- Fbxo24 (F-box protein 24)
- Fsip1 (fibrous sheath interacting protein 1)
- Ift38 (intraflagellar transport 38)
- Lrrc46 (leucine rich repeat containing 46)
- Ofd1 (Ofd1 centriole and centriolar satellite protein)
- Ttll1 (TTL family tubulin polyglutamylase complex subunit L1)
- Ulk4 (unc-51 like kinase 4)

Genes annotated directly: involved in, IEA; ISO (6):
Pierce2 Rsph1 Pierce1 Ccdc13 Hoatz Stk36

Genes annotated directly: involved in, IBA (4):
Dnaaf1, Rp1l1, Rsph6a, Ttll8

Further genes annotated to more specific terms (71):
Cfap44, Dnaaf19, Odad2, Dnah8, Bbof1, Bbs2, Dnaaf8, Cfap157, Neurl1, Dnah3, Dnhd1, Dnai1, Dnajb13, Fsip2, Cfap97d1, Spef2, Armc2, Cfap91, Dnah5, Tekt2, Pla2g3, Ube2b, Drc9, Dnaaf11, Dnaaf3,
Dnai4, Mns1, Drc2, Cfap47, Drc7, Cfap20, Odad1, Ift88, Cfap57, Lrrc23, Cep131, Dnah1, Odad4, Tpgs1, Hydin, Dnai3, Ccdc39, Dnal1, Spef1, Odad3, Cfap43, Spag17, Dnah2, Cfap65, Spag6l,
Tbc1d21, Cfap58, Dnah7, Daw1, Ttc12, Meig1, Zmynd10, Dnaaf5, Ccdc63, Spag1, Dnah17, Cfap69, Dnaaf2, Dnaaf4, Zmynd12, Dnai2, Ccdc146, Pdcl2, Ttll5, Dnaaf6, Dnah12
